GO term: cerebral cortex radial glia-guided migration
Species: Sus scrofa
Database: Gene Ontology annotations
Description: The radial migration of neuronal or glial precursor cells along radial glial cells during the development of the cerebral cortex.
Identifier: GO:0021801
Synonyms: cerebral cortex radial glia guided migration; cerebral cortex radial glia-dependent cell migration
Parent terms: is a cerebral cortex radially oriented cell migration; is a telencephalon glial cell migration
Child terms with annotated genes: neuronal-glial interaction involved in cerebral cortex radial glia guided migration (1); cell motility involved in cerebral cortex radial glia guided migration (3); layer formation in cerebral cortex (1); pyramidal neuron migration to cerebral cortex (1)
Aspect: biological process
Evidence codes: IEA electronic annotation

Genes annotated directly (1):
- RTN4 (reticulon 4): involved in, IEA

Further genes annotated to more specific terms (5):
DAB2IP, LAMB1, SRGAP2, SUN1, ZMIZ1
